# Chondroblastoma

Organism: Homo sapiens
Source: Enrichr library DisGeNET
Set type: genes associated with a disease
Resource: https://www.disgenet.org

Genes (11):
EXT1, H3-3B, SOX9, NSD2, SETD2, H3-3A, TP53, ACAN, IDH2, PTGS2, BMP2
